Organism: Homo sapiens
Source: DisGeNET, all sources
Class: Pathologic Function

Score 0.3 or more (20):
F2, CYP2C9, F7, BDKRB2, NQO1, EPHA7, FOS, HPS1, IL11, ITGB3, SERPINA1, PLAT, PLAU, PODXL, POMC, REN, SLC35A1, P2RY12, VKORC1, FERMT3

Score 0.1 to 0.3 (9):
- IL1A (interleukin 1 alpha)
- AVPR1A (arginine vasopressin receptor 1A)
- BNIP3 (BCL2 interacting protein 3)
- CAV1 (caveolin 1)
- CRYAB (crystallin alpha B)
- CXCL1 (C-X-C motif chemokine ligand 1)
- CXCL2 (C-X-C motif chemokine ligand 2)
- HSPD1 (heat shock protein family D (Hsp60) member 1)
- SERPINE1 (serpin family E member 1)

Score below 0.1, mostly text-mined (18):
VEGFA VWF ADA APOE CPB2 CRP ENG IL6 MMP2 MMP9 MPL NOS3 TNFRSF11B PTEN PTPN11 TIMP1 TIMP2 ADAMTS13

Disease: Hemorrhage
UMLS: C0019080
